Organism: Mus musculus
Source: miEAA, GO Annotations indirect mature

microRNAs (2):
mmu-miR-34a-5p mmu-miR-425-5p

microRNA set: negative regulation of histone H3-K9 methylation (GO:0051573)
